Organism: Homo sapiens
Source: miEAA, miRTarBase mature

microRNAs (38):
- hsa-miR-103a-3p
- hsa-miR-15a-5p
- hsa-miR-15b-5p
- hsa-miR-16-5p
- hsa-miR-181a-5p
- hsa-miR-181b-5p
- hsa-miR-181c-5p
- hsa-miR-181d-5p
- hsa-miR-186-5p
- hsa-miR-195-5p
- hsa-miR-196a-5p
- hsa-miR-197-3p
- hsa-miR-2113
- hsa-miR-218-5p
- hsa-miR-296-3p
- hsa-miR-32-3p
- hsa-miR-323a-3p
- hsa-miR-330-3p
- hsa-miR-3692-3p
- hsa-miR-411-5p
- hsa-miR-424-5p
- hsa-miR-4262
- hsa-miR-4422
- hsa-miR-4503
- hsa-miR-4701-5p
- hsa-miR-4735-5p
- hsa-miR-4775
- hsa-miR-497-5p
- hsa-miR-500b-3p
- hsa-miR-5010-3p
- hsa-miR-5689
- hsa-miR-590-3p
- hsa-miR-633
- hsa-miR-6792-5p
- hsa-miR-6832-5p
- hsa-miR-6838-5p
- hsa-miR-922
- hsa-miR-93-5p

microRNA set: PHC3
